# gap junction channel activity involved in cell communication by electrical coupling

Organism: Homo sapiens
Source: Gene Ontology annotations
Aspect: molecular function
Evidence codes: IDA direct assay; IEA electronic annotation; IMP mutant phenotype

Any gap junction channel activity that is involved in cell communication by electrical coupling.

Genes annotated directly (4):
- GJB6 (gap junction protein beta 6): enables, IDA PMID:12767933
- GJB2 (gap junction protein beta 2): enables, IDA PMID:12767933
- GJA1 (gap junction protein alpha 1): enables, IDA PMID:1696265; IEA
- GJC2 (gap junction protein gamma 2): enables, IMP PMID:17344063

Further genes annotated to more specific terms (3):
GJA5, GJC1, GJD3

Identifier: GO:1903763
Synonyms: innexin channel activity involved in cell communication by electrical coupling
Parent terms: is a gap junction channel activity
Child terms with annotated genes: gap junction channel activity involved in cardiac conduction electrical coupling (4)
